cholangiocarcinoma (part 2 of 2)
Mus musculus, Rat Genome Database disease ontology annotations

A bile duct adenocarcinoma that has material basis in bile duct epithelial cells.

Identifier: DOID:4947
Synonyms: adult primary cholangiocarcinoma; adult primary cholangiocellular carcinoma; cholangiocarcinomas; Cholangiocellular Carcinoma; cholangiocellular carcinomas; cholangiosarcoma
Parent terms: is a bile duct adenocarcinoma
Child terms with annotated genes: extrahepatic bile duct carcinoma (5); intrahepatic cholangiocarcinoma (33)
Evidence codes: EXP inferred from experiment; IAGP association of genotype and phenotype; IMP mutant phenotype; ISO sequence orthology

Genes annotated directly, continued:
- Ush1c: ISO from ClinVar PMID:25741868
- Ush2a: ISO from ClinVar PMID:24033266
- Usp9x: ISO from ClinVar PMID:25741868
- Vegfa: ISO from ClinVar PMID:18550579
- Vhl: ISO from ClinVar PMID:17024664
- Vps13a: ISO from ClinVar PMID:28492532
- Vps13c: ISO from ClinVar PMID:25741868
- Vps33b: ISO from ClinVar PMID:25741868
- Wdhd1: ameliorates, ISO PMID:30314946
- Wdr36: ISO from ClinVar PMID:28492532
- Wdr72: ISO from ClinVar PMID:25741868
- Wnt9a: disease progression, ISO PMID:31687280
- Xdh: ISO from ClinVar PMID:25741868
- Ylpm1: ISO from ClinVar PMID:25741868
- Zfhx3: ISO from ClinVar PMID:25741868
- Zfyve27: ISO from ClinVar PMID:16826525

Genes annotated directly: ISO from ClinVar (1969):
1700028K03Rik, 2700049A03Rik, 2900092C05Rik, 4930503L19Rik, 6030468B19Rik, 9430038I01Rik, A1cf, Aadat, Aak1, Aars2, Aatk, Abca13, Abca3, Abca4, Abca8b, Abcb4, Abcc4, Abcd2, Abcd4, Abhd12, Abl1, Ablim1, Abo, Acad10, Acat1,
Acer3, Aco1, Acot12, Acot8, Acox1, Acp4, Acsl1, Acsl3, Acsm5, Actn1, Actr10, Actr2, Actr3b, Actr8, Acvr2a, Adam10, Adam12, Adamts12, Adamts17, Adamts8, Adamtsl3, Adap1, Adarb1, Adcy10, Adgrd1,
Adgre5, Adgrg2, Adgrg6, Adgrl2, Adgrl4, Adgrv1, Adipor1, Adora1, Adprh, Adss2, Aebp1, Afap1l1, Afap1l2, Afg2a, Agbl3, Agmo, Ago2, Agpat5, Agps, Agxt2, Ahi1, AI661453, Ak8, Akip1, Akna,
Akr1a1, Akr1b10, Akr1c18, Akr1c20, Akr1d1, Aldh16a1, Aldh3b3, Alg13, Alg8, Alk, Alkal2, Alms1, Alpk2, Als2, Amfr, Amotl1, Amph, Anapc4, Angpt1, Ank, Ankmy1, Ankrd13b, Ankrd16, Ankrd27, Ankrd44,
Ankrd48, Ankrd6, Anks1b, Ano7, Anpep, Antxr1, Antxr2, Anxa3, Anxa6, Aoc2, Aopep, Aox1, Ap3b1, Apaf1, Apba3, Apbb3, Apc2, Apeh, Aplp1, Aplp2, Apoc1, Apoh, Apol7b, Apold1, Apoo,
Appl1, Aqr, Ar, Araf, Arap2, Arel1, Arfgap1, Arfgap3, Arfgef3, Arhgap10, Arhgap17, Arhgdib, Arhgef25, Arhgef26, Arhgef9, Arid1b, Arid3a, Arid4b, Arl3, Arl4a, Arl5b, Armc2, Arrb1, Arrdc5, Asap3,
Asb5, Asb9, Ascc2, Asmt, Aspg, Aspm, Astn2, Asxl2, Atad2, Atad2b, Atf6b, Atf7ip2, Atg10, Atg12, Atg2b, Atg4c, Atg9a, Atmin, Atp10a, Atp10d, Atp11b, Atp13a2, Atp23, Atp2b4, Atp5f1c,
Atp6v1a, Atp6v1e1, Atp6v1h, Atp8b1, Atr, Aurka, Avl9, Avpr1b, B3glct, B4galnt2, Bach2, Baiap3, BC016579, Bcl2l11, Bcl7a, Bclaf1, Bco1, Bdnf, Bdp1, Best3, Bex2, Bhlhe41, Bicra, Bltp3a, Bmal2,
Bmf, Bmp2, Boc, Bora, Bpifb1, Bpifc, Brap, Brcc3, Brd1, Brd2, Brd7, Bricd5, Brwd3, Bsg, Bst1, Btaf1, Btbd8, Btf3l4, Btnl1, Bud13, Bzw1, C2cd3, C8a, Ca13, Ca14,
Cab39l, Cacna1d, Cacna2d3, Cacng1, Cadps2, Calcoco1, Cald1, Camkk2, Cand2, Canx, Cap1, Capg, Capn11, Capn12, Capn15, Capn7, Capstert, Capza1, Card10, Card9, Carmil3, Cars1, Casp2, Cast, Catspere2,
Cbfa2t3, Cbfb, Cblb, Cbll1, Cbx8, Ccar1, Ccdc117, Ccdc136, Ccdc14, Ccdc15, Ccdc152, Ccdc175, Ccdc18, Ccdc33, Ccdc50, Ccdc57, Ccdc6, Ccdc68, Ccdc77, Ccdc7a, Ccdc88c, Ccdc91, Ccnd2, Ccnl1, Ccnl2,
Ccp110, Cct2, Cd200r1, Cd226, Cd2ap, Cd38, Cd44, Cd83, Cd99, Cdc27, Cdc42, Cdc42bpa, Cdc42bpb, Cdc5l, Cdh16, Cdh19, Cdh26, Cdhr2, Cdk1, Cdk10, Cdk13, Cdk14, Cdk5rap3, Cdr2l, Cds2,
Cdyl, Cela1, Celsr1, Cenpe, Cenpf, Cenph, Cenpo, Cenpv, Cep104, Cep112, Cep15, Cep170b, Cep192, Cep250, Cep290, Cep55, Cerk, Ces1d, Ces5a, Cfap206, Cfap263, Cfap61, Cfap68, Cfap69, Cfi,
Chct1, Chd4, Chd5, Chd6, Chd7, Chmp7, Chn2, Chrd, Chst1, Chsy1, Chtf18, Chtop, Ciapin1, Cimap1b, Cimap1d, Cimap2, Cimap3, Cip2a, Cirsr, Clcn4, Cldn16, Clec16a, Clec18a, Clec4b1, Clec4n,
Clip4, Clk2, Clnk, Cluh, Cmas, Cmip, Cndp2, Cnn1, Cnn3, Cnot3, Cnot4, Cnot6, Cnot7, Cnst, Cntn3, Cntn4, Cntrl, Cobll1, Cog3, Cog4, Cog6, Cog8, Col11a1, Col11a2, Col13a1,
Col15a1, Col22a1, Col25a1, Col27a1, Col4a1, Col4a4, Col5a1, Col5a2, Col5a3, Col7a1, Colec11, Colec12, Commd10, Copb1, Cope, Cops4, Coq3, Cped1, Cpne1, Cpne5, Cpne7, Cps1, Cpxm2, Cpz, Crcp,
Creb3l2, Crebrf, Creld2, Crhbp, Crim1, Crispld1, Crispld2, Crnkl1, Crppa, Cry2, Cse1l, Csgalnact2, Csmd1, Csmd3, Cspp1, Csrnp1, Csrp1, Ctbp2, Ctdp1, Ctnna1, Ctnnb1, Ctps2, Ctr9, Ctsc, Ctsf,
Ctsg, Cttnbp2nl, Ctu2, Cuedc1, Cul3, Cul9, Cux1, Cux2, Cx3cl1, Cyb5r2, Cyb5r3, Cybb, Cyp20a1, Cyp21a1, Cyp26c1, Cyp4f14, D7Ertd443e, D8Ertd738e, Dab2, Dag1, Dapp1, Dars1, Dcaf1, Dclk2, Dctn2,
Dcun1d4, Dcxr, Ddc, Ddx11, Ddx18, Ddx24, Ddx3y, Ddx5, Ddx55, Ddx6, Dennd2b, Dennd4a, Det1, Dgke, Dgkh, Dgkk, Dhrs13, Dhtkd1, Dhx16, Dhx9, Dimt1, Dip2a, Dld, Dlg2, Dlg5,
Dlgap2, Dll1, Dmbx1, Dmc1, Dmd, Dmpk, Dmrt3, Dmxl1, Dna2, Dnaaf10, Dnaaf11, Dnaaf5, Dnaaf9, Dnah1, Dnah11, Dnah12, Dnah3, Dnah7b, Dnah8, Dnah9, Dnai4, Dnajc1, Dnajc11, Dnhd1, Dnm1,
Dnm3, Dnmt3a, Dock1, Dock11, Dock7, Dock9, Dok4, Dok6, Dop1a, Dph5, Dpp10, Dpy19l4, Dpysl2, Dram1, Drosha, Dsc2, Dscaml1, Dstyk, Dtna, Dtnbp1, Duox1, Dusp16, Dusp3, Dync1li1, Dync2h1,
Dynlt3, Dynlt4, Dynlt5, Dyrk1a, Dyrk4, Dysf, E2f7, Eaf1, Ebna1bp2, Ebp, Echs1, Ecpas, Ednra, Eef1b2, Eeig2, Eepd1, Efcab5, Efcab6, Efcc1, Efnb1, Egflam, Egr4, Ehd1, Ehd2, Ehd3,
Ehhadh, Ehmt2, Eif3a, Eif3b, Eif3d, Eif3e, Eif4a2, Eif4b, Eif4e3, Eif5a, Eif5b, Elf2, Ell2, Elmo1, Emc2, Emcn, Emg1, Emilin2, Eml4, Eml5, Eml6, Endov, Engase, Enpep, Entpd2,
Eny2, Ep400, Epas1, Epc1, Epha10, Ephb3, Ephb4, Ephx4, Epn2, Eps8l2, Ercc2, Ercc6, Eri1, Ern2, Ero1a, Ero1b, Esf1, Esrrb, Esyt2, Etfa, Eva1c, Evc2, Exoc1, Exoc5, Exog,
Exosc9, F13a1, F8, Fads3, Faim2, Fam110b, Fam117a, Fam120b, Fam135a, Fam149a, Fam162a, Fam169a, Fam20c, Fam227b, Fam3c, Fam76a, Fam76b, Fam90a1b, Fam91a1, Fanca, Fancd2, Fancl, Farsb, Fas, Fastkd1,
Fblim1, Fbln1, Fbln7, Fbn1, Fbn2, Fbrsl1, Fbxl16, Fbxl18, Fbxl6, Fbxl7, Fbxo32, Fbxo33, Fbxo7, Fbxo8, Fbxw10, Fbxw4, Fcgbp, Fcho2, Fcrl2, Fdft1, Fer, Ferry3, Fez2, Fgd5, Fgf15,
Fhad1, Fhip1b, Fhip2b, Fhit, Fhod3, Figla, Fip1l1, Fitm2, Fkbp15, Flacc1, Flt3, Flywch2, Fmnl2, Fmnl3, Fn1, Fn3krp, Foxk2, Fras1, Frem2, Frg1, Frmd3, Frmd6, Frrs1, Frzb, Fsip1,
Ftcd, Fto, Fubp1, Fuz, Fxr1, Fxyd1, Fxyd3, Gabbr1, Gabpa, Gabre, Gabrg1, Gadd45a, Gadd45g, Gal, Galnt11, Galnt14, Galnt15, Galnt16, Galnt2, Galnt3, Garin5b, Garre1, Gas2, Gas2l1, Gask1a,
Gbe1, Gbp2b, Gbp3, Gc, Gda, Gdi1, Gdpd4, Gen1, Get4, Gga3, Ggt5, Gigyf1, Gipr, Gkap1, Glb1, Glb1l3, Gldc, Glg1, Gli3, Gm6020, Gm7284, Gmcl1, Gmnn, Gmpr, Gmps,
Gna15, Gnb1, Gng7, Gnrhr, Golga3, Golga4, Gorasp1, Got2, Gp6, Gpat2, Gpat3, Gpatch1, Gpbp1, Gphn, Gpn2, Gpr142, Gpr155, Gpr161, Gprin3, Gps2, Gramd2a, Grb10, Grb7, Greb1, Grep1,
Gria1, Grid1, Grid2, Grid2ip, Grin2b, Gripap1, Grtp1, Gsap, Gse1, Gsg1, Gtf2a1, Gtf2i, Gtf2ird1, Gtf3c1, Gtf3c3, Gzmb, H2-Aa, H2-Ab1, H2-DMb1, H2-Eb1, H2-M2, H2-Q1, Hacd2, Hace1, Hacl1,
Hal, Hapln4, Has1, Haus6, Haus7, Havcr1, Hcls1, Hcn1, Hcn2, Hdac4, Hdhd2, Heatr1, Hecw1, Helz, Helz2, Henmt1, Herc2, Herpud2, Hhipl1, Hif3a, Hip1r, Hipk2, Hipk3, Hkdc1, Hmga1,
Hmgb2, Hmgcs1, Hnf1a, Hnrnpdl, Hook1, Hopx, Hp1bp3, Hps1, Hps5, Hrg, Hs1bp3, Hsd17b4, Hsf1, Hspa4, Hspa4l, Hspa8, Hspa9, Hsph1, Htatip2, Hykk, Hyls1, Hyou1, Ids, Iffo2, Ifi44l,
Ifnlr1, Ift140, Ift52, Igfbp3, Igfn1, Ighmbp2, Il12rb2, Il1rap, Il1rl2, Il1rn, Il3ra, Immt, Impa1, Impdh2, Incenp, Ints1, Ints3, Ipo4, Ipo7, Iqcb1, Iqgap1, Iqgap2, Iqgap3, Irak2, Irf3,
Isoc1, Isoc2a, Isyna1, Itga3, Itgae, Itgal, Itgam, Itgav, Itgax, Itgb1, Itgb3, Itgb6, Itih1, Itpr3, Izumo4, Jaml, Jrk, Kalrn, Kat14, Katnal2, Kazn, Kbtbd8, Kcnma1, Kcnq4, Kcnt2,
Kdm1a, Kdm3a, Kdm4b, Khk, Kif13a, Kif1b, Kif21a, Kif26b, Kif2c, Kif5b, Kifap3, Klf12, Klf5, Klhl12, Klhl20, Klhl28, Klhl3, Kmt5a, Knl1, Kpna2, Kpna3, Kpnb1, Krit1, Krt39, Krt8,
Ktn1, Kynu, L3mbtl3, Lama3, Lamb1, Lamp3, Lars1, Lars2, Layn, Lce1e, Ldha, Ldlrad1, Lemd3, Leng8, Lgmn, Lhfpl2, Lifr, Lilrb4b, Lime1, Lims1, Lipi, Lman1, Lmbr1, Lmnb1, Lmo7,
Lpp, Lrch1, Lrfn3, Lrig1, Lrp1, Lrp12, Lrp1b, Lrp2, Lrp6, Lrpprc, Lrrc20, Lrrc41, Lrrc47, Lrrfip2, Lrrk2, Lsg1, Lsm12, Lsm6, Ltbp1, Ltbp4, Ltf, Lum, Luzp2, Ly9, Lysmd4,
Lzic, Macf1, Mad2l2, Maf, Magi1, Magi2, Magi3, Maml2, Man1a2, Man2b2, Map1b, Map2k1, Map2k3, Map2k7, Map3k14, Map3k7, Map4k5, Mapk1, Mapk11, Mapre2, Marchf1, Marchf6, Marchf7, Mark1, Mark3,
Mars1, Mast2, Mast3, Mavs, Mbd2, Mccc1, Mcm4, Mcm9, Mcu, Me1, Med23, Med30, Med31, Mef2d, Megf6, Meox1, Mep1a, Mest, Metrn, Mettl1, Mettl9, Mex3c, Mfap3, Mfsd1, Mgme1,
Mia2, Mical2, Micall2, Mideas, Miga1, Mill2, Mims1, Mink1, Miox, Mknk2, Mlip, Mllt6, Mlph, Mlxipl, Mmp14, Mmp1b, Mmrn2, Mnat1, Mocos, Mocs2, Morc3, Morf4l1, Mov10, Mpdz, Mphosph6,
Mpi, Mpped2, Mrgbp, Mroh8, Mrpl1, Mrpl17, Mrpl22, Mrpl27, Mrpl42, Mrpl48, Mrps15, Mrps21, Mrtfb, Msh2, Msh4, Msi2, Msmo1, Mta2, Mtcl2, Mterf1b, Mtfmt, Mthfd1l, Mtmr1, Mtmr10, Mtmr6,
Mtr, Mtrex, Mtrr, Mtss2, Mtx3, Muc12, Mx1, Mxi1, Mybpc1, Mycbp2, Myh15, Myh3, Mylk4, Myo10, Myo15b, Myo1e, Myo5c, Myo7b, Myo9a, Myocd, Myof, Myom2, Naa16, Naa25, Nab2,
Nadsyn1, Nae1, Nalcn, Nampt, Nap1l1, Nap1l4, Napg, Nars1, Nav2, Nbeal1, Nbr1, Ncapd2, Ncapd3, Ncapg, Nckap1, Nckap1l, Nckap5l, Ncmap, Ncoa1, Ncoa5, Ncoa6, Ncoa7, Ndc1, Ndrg3, Ndufa1,
Ndufa9, Ndufaf7, Ndufb7, Ndufs1, Ndufv2, Nectin2, Nedd1, Neil2, Neil3, Nek3, Nell1, Nell2, Nes, Neu3, Neurl4, Nfasc, Nfib, Nfs1, Nfx1, Nfxl1, Ngly1, Ngrn, Nhej1, Nhsl3, Nid1,
Ninl, Nkd2, Nkx2-2, Nle1, Nln, Nlrc3, Nlrc4, Nlrc5, Nlrp12, Nlrp6, Nlrx1, Nol11, Nol4, Nolc1, Nom1, Nop53, Nop58, Nos1, Notch4, Noxa1, Npepps, Npm1, Nr1i3, Nr5a2, Nrcam,
Nrdc, Nrp1, Nsa2, Nsmaf, Nsrp1, Nsun4, Nt5dc2, Nt5dc3, Ntpcr, Ntrk1, Nubp2, Nuf2, Nufip1, Nuggc, Nup153, Nup54, Nup58, Nvl, Nynrin, Oasl1, Oat, Obscn, Ociad2, Odad1, Oga,
Ogdh, Ogdhl, Ogfod3, Olfml2b, Onecut2, Opa3, Optn, Orai1, Orc1, Orc5, Osmr, Ostm1, Otoa, Otulin, Oxr1, Pabpc1, Pabpc4, Pacs2, Padi3, Pah, Pald1, Pam, Pan3, Pank2, Panx1,
Paox, Pappa2, Paqr5, Parp12, Parp4, Parp8, Parva, Pask, Patl1, Paxip1, Pbx2, Pcdh15, Pced1a, Pcf11, Pcmt1, Pcnx2, Pcnx3, Pcolce2, Pcp4, Pcsk4, Pcyox1, Pdcd11, Pdcd4, Pde1a, Pde4dip,
Pde6c, Pde8b, Pdgfd, Pdhx, Pdia4, Pdia5, Pdpr, Pdss1, Pdzd7, Per3, Pex13, Pfas, Pfkfb2, Pgam1, Pgbd1, Pgr, Phactr3, Phaf1, Phf2, Phf20, Phldb2, Phldb3, Phlpp2, Phrf1, Pi4k2a,
Pigr, Pik3c2a, Pik3c2g, Pikfyve, Pip5k1b, Pip5k1c, Pip5kl1, Pirb, Pisd, Pkd1l3, Pkn1, Pkn2, Pla2g12a, Pla2g4f, Pla2g6, Plaa, Plag1, Plbd2, Plcg1, Plcg2, Plcl1, Plcz1, Pld1, Pld5, Plekha6,
Plekha7, Plekhg2, Plekhm2, Plekhn1, Plg, Plin1, Plin5, Plk2, Plk3, Plk5, Plod2, Plod3, Plscr4, Plvap, Plxna2, Plxnb1, Plxnc1, Pnn, Pnpt1, Pofut2, Poldip3, Polg, Polq, Polr1b, Polr1d,
Polr2a, Polr2b, Polr2d, Polr2k, Polr3b, Polr3d, Pom121, Pomt2, Pou5f1, Pou6f2, Ppa1, Ppargc1a, Ppargc1b, Ppfia2, Ppfibp1, Ppfibp2, Pphln1, Ppid, Ppil6, Ppip5k1, Ppp1r10, Ppp1r1c, Ppp1r21, Ppp1r3b, Ppp2r1a,
Ppp2r5e, Ppp3cc, Ppp3r1, Ppp4r2, Ppp4r3b, Pramel14, Prdx1, Prelid2, Prelp, Prkcq, Prkcsh, Prkcz, Prkg1, Prlr, Pros1, Proser1, Prpf4b, Prpf6, Prpsap1, Prr3, Prrc2a, Prtg, Psap, Psd3, Psip1,
Psmb6, Psmd2, Psmd6, Psmd9, Psme3, Psme4, Psmf1, Psph, Psrc1, Pstpip2, Ptar1, Ptch2, Ptdss2, Ptger3, Ptgfrn, Ptgr2, Pth2r, Ptk2, Ptk2b, Ptpn11, Ptpn12, Ptpn4, Ptpn9, Ptprb, Ptprd,
Ptprf, Ptprn2, Pudp, Purg, Pus10, Pwp1, Pwp2, Pwwp3a, Pxdc1, Pygo1, Qdpr, Qrich2, R3hcc1l, Rab11fip3, Rab11fip4, Rab18, Rab1a, Rab22a, Rab23, Rab3il1, Rab40c, Rabep1, Rabgap1l, Rabl6, Rad17,
Rad18, Radx, Rai14, Ralgapa1, Ranbp10, Ranbp17, Ranbp3, Rap1a, Rapgef1, Rapgef3, Rasa2, Rasa3, Rasal2, Rasef, Rasl11a, Rassf4, Raver1, Rbbp8, Rbfa, Rbfox3, Rbm17, Rbm28, Rbm33, Rbpms, Rcan1,
Rcl1, Rcor3, Recql, Recql5, Relch, Relt, Rfc4, Rfpl4, Rgs10, Rgs22, Rgs3, Rgs4, Rgs7, Rhbdd3, Rhbg, Rhot2, Rhpn2, Ric8a, Riiad1, Rimoc1, Rin3, Riox2, Ripor1, Rmi1, Rmnd1,
Rnf123, Rnf17, Rnf19a, Rnf20, Rnf44, Rnf7, Rnh1, Robo3, Rock1, Rpa1, Rpap1, Rpl13, Rpl3, Rps21, Rps3a1, Rps6ka2, Rps6ka4, Rps9, Rptor, Rpusd3, Rreb1, Rrm2b, Rspo4, Rsu1, Rtkn,
Rtl9, Rtn1, Rtn4ip1, Rttn, Runx2, Ryr3, Saal1, Safb2, Sall4, Sanbr, Sar1b, Sash1, Satb2, Saxo5, Saxo6, Sbno1, Scamp5, Scaper, Scarb2, Sccpdh, Scgn, Scmh1, Scml4, Scn10a, Scnn1b,
Scube2, Sdc4, Sdcbp, Sdf4, Sdha, Sdk2, Sec22a, Sec22c, Sec23a, Sec24b, Sec24c, Sec63, Sel1l3, Selenoo, Sema4d, Sema6a, Sema6d, Senp2, Senp7, Sepsecs, Septin7, Serbp1, Sergef, Serpina12, Sertad3,
Sesn3, Setd7, Setd9-ps, Sfrp5, Sftpd, Sfxn5, Sgk2, Sgpl1, Sgsm1, Sgsm2, Sh2b1, Sh3d19, Sh3gl2, Sh3pxd2b, Shcbp1, She, Shkbp1, Shld2, Shox2, Shroom2, Shroom3, Sike1, Simc1, Sirt5, Skic3,
Slc11a2, Slc12a6, Slc12a7, Slc12a9, Slc15a1, Slc16a14, Slc16a7, Slc17a3, Slc17a9, Slc18b1, Slc24a4, Slc25a19, Slc25a44, Slc26a9, Slc30a7, Slc36a1, Slc37a1, Slc37a2, Slc37a3, Slc38a2, Slc38a7, Slc3a1, Slc44a2, Slc46a3, Slc47a1,
Slc6a13, Slc7a9, Slc8a1, Slc9a1, Slc9c1, Slc9d1, Slco2a1, Slco2b1, Slco4c1, Slco5a1, Slmap, Smad1, Smarcc1, Smarcd1, Smc3, Smc5, Smchd1, Smco4, Smg5, Smoc1, Smoc2, Snca, Snrnp200, Sntb2, Snupn,
Snx1, Snx17, Snx19, Snx29, Snx3, Snx8, Soat1, Sorbs1, Sorbs3, Sort1, Sox5, Sp100, Spag5, Spata18, Spatc1l, Spdye4a, Spef2, Sphk2, Spink5, Spire2, Spon1, Sppl3, Spsb2, Sptan1, Sptbn1,
Sptbn5, Sqor, Srebf1, Srf, Srgap3, Srl, Srp68, Srp72, Srrd, Srrm2, Srsf3, Ssh2, Ssr3, Sstr1, Ssxb5, St7l, Stab1, Stab2, Stac, Stap1, Stap2, Stard5, Stat4, Stk11ip, Stk24,
Stk33, Stoml1, Stpg2, Stradb, Strn, Stxbp1, Stxbp2, Stxbp5, Stxbp5l, Styk1, Sugp2, Sulf2, Sult1a1, Sult2a1, Supt5, Susd2, Suz12, Svep1, Swt1, Sycp2, Syde2, Syncrip, Syne3, Synm, Syt10,
Syt16, Sytl2, Sytl3, Sytl4, Tab2, Tacc2, Tacc3, Tada1, Taf1, Taf4, Taf8, Tanc1, Tarbp1, Tars1, Tars2, Tasor2, Tatdn2, Tbc1d15, Tbc1d17, Tbcd, Tbce, Tbl1x, Tbl3, Tbrg4, Tbx5,
Tcea2, Tcf4, Tcf7l2, Tcp11l2, Tdg, Tdrd3, Tdrd5, Tdrd9, Tecpr2, Tenm1, Tenm3, Tepsin, Terb1, Tesmin, Tespa1, Tex2, Tex9, Tfap2b, Tfap2c, Tfb1m, Tfeb, Tfr2, Tgfbr3, Tgm2, Thada,
Thsd1, Thsd7a, Thumpd3, Tial1, Tiam1, Timd4, Timm10b, Tinag, Tle1, Tle3, Tlk1, Tln1, Tln2, Tm6sf2, Tm9sf2, Tm9sf3, Tmc7, Tmc8, Tmco4, Tmem106c, Tmem132c, Tmem135, Tmem150c, Tmem161b, Tmem175,
Tmem184a, Tmem184c, Tmem192, Tmem209, Tmem38b, Tmem59, Tmem63c, Tmem9b, Tmpo, Tmprss12, Tmprss3, Tmtc1, Tnfrsf25, Tnfrsf8, Tnks, Tnks2, Tnn, Tnnc2, Tnpo1, Tns1, Tns2, Tob1, Togaram2, Tomm40l, Top1mt,
Top3b, Topaz1, Topbp1, Tpcn1, Tpd52l2, Tpm3, Tpsg1, Tpte, Tpx2, Trafd1, Trak1, Tram2, Trank1, Trappc6b, Trdmt1, Trf, Trhde, Trib1, Trim10, Trim17, Trim23, Trim33, Trip12, Trit1, Trp53bp1,
Trpc4, Trpm7, Trpm8, Tslp, Tspan14, Tspan31, Tspan8, Tspoap1, Tsr1, Tstd2, Ttc27, Ttc29, Ttc3, Ttc38, Ttc39b, Ttk, Ttll10, Ttll2, Ttyh2, Tubd1, Tube1, Tuft1, Tulp4, Tut7, Tvp23a,
Twnk, Txnrd1, Txnrd2, Tyk2, U2surp, Uaca, Ubap1, Ubap2, Ube2i, Ube3c, Ubr2, Ubr3, Ubr5, Ubr7, Ubxn10, Ubxn11, Ubxn8, Ufl1, Ugdh, Uggt1, Uggt2, Ugp2, Uhmk1, Ulk1, Ulk4,
Umodl1, Unc13d, Unc45a, Unc50, Unc79, Unc93a, Upf3a, Urb1, Ush1g, Uso1, Usp14, Usp22, Usp31, Usp33, Usp34, Usp37, Usp38, Usp40, Usp50, Usp6nl, Usp9y, Utp11, Utrn, Vamp2, Vamp3,
Vat1l, Vav3, Vcl, Vcp, Vezt, Vil1, Vps11, Vps13d, Vps33a, Vps39, Vps53, Vps8, Vsig2, Vwa3b, Vwa7, Wasf1, Wbp11, Wdr13, Wdr27, Wdr3, Wdr33, Wdr35, Wdr37, Wdr4, Wdr48,
Wdr49, Wdr75, Wdr81, Wdr88, Wdr91, Wfdc1, Wfikkn1, Wwc1, Wwc2, Wwtr1, Xpnpep1, Xpo7, Xrn1, Xrra1, Xylb, Yae1d1, Ybx2, Ybx3, Yeats2, Yif1a, Yif1b, Ypel2, Ythdc2, Ywhah, Zbtb11,
Zbtb34, Zc3h4, Zc3h7a, Zc3hav1, Zcchc10, Zcchc24, Zcchc8, Zdhhc9, Zfc3h1, Zfp106, Zfp143, Zfp276, Zfp280d, Zfp3, Zfp326, Zfp335, Zfp366, Zfp384, Zfp46, Zfp512, Zfp512b, Zfp521, Zfp560, Zfp57, Zfp608,
Zfp609, Zfp683, Zfp7, Zfp711, Zfp862-ps, Zfp872, Zfy1, Zgrf1, Zkscan2, Zkscan5, Zmat3, Zng1, Znhit6, Zp3, Zup1, Zwint, Zyg11a, Zzef1, Zzz3

Shown not to apply (1):
- Ezh2 : no association, ISO PMID:24179546

Further genes annotated to more specific terms (18):
Becn1 Foxp3 Fut1 Fut2 Gata6 Hsp90aa1 Hsp90ab1 Kdm5c Lcn2 Mir152 Mir200b Mir221 Rac1 Runx1 S100b Tep1 Terc Xpo1
